Organism: Homo sapiens
Source: KEA3, The Kinase Library library
Content: substrates predicted from peptide-array kinase motifs

Predicted substrates (808):
SAMSN1, MYO18A, TOPBP1, RPL13, HK2, DFFA, DUSP9, SNX12, SLA, GOLGA8K, SMCHD1, MAP7D3, SLK, BRWD1, PDE11A, RASD2, HNRNPCL4, TNS1, TCOF1, CDK17, EVL, PML, CLIP1, TOP2A, TMEM217,
PRRC2A, SRRM1, EIF4ENIF1, SRSF10, SECISBP2L, PHACTR2, LYST, GPBP1, GRIN2A, SLAIN2, CDK9, THRAP3, OGT, OSBPL5, TMEM214, TAGAP, SYN1, CTDSPL2, CDK12, LAD1, SOWAHA, SPN, WNK1, ZFP36L2, PAGE2,
LURAP1, CEP57, SYMPK, TLN1, YJU2B, BMAL1, CD74, HBP1, APOBEC3B, RRAD, SHANK2, TRIM65, IWS1, APOBEC3G, SKI, PROX1, MAPKAP1, PCF11, ZMYM4, ARHGEF26, KLHDC7B, PCNT, SYTL1, TDRP, NIFK,
KLC2, PAK3, FRMD8, PARD3B, BRWD3, RABEP1, BMP2K, EMSY, PFKFB3, KCTD8, SACK1B, PPP1R1B, SACK1G, DAPK3, MINDY4, GTF2I, SCML4, POLR3C, SASH3, GPR15, BICDL2, VANGL1, MUC16, NCBP1, HNRNPCL3,
SIPA1L2, PPP1R12C, MISP, USP40, NAV1, DUSP7, FBXO41, LMNA, KIF27, RGCC, OBSCN, CDK13, MKI67, LRRC8A, EPPK1, SRCAP, AFDN, H2BC3, DSP, WDR37, ARHGAP11A, UTP18, ATF7IP, RHPN2, RIF1,
TEX2, TTC14, USP8, ORAI1, SNX17, EPB41L2, PRKD2, SSH1, PAXBP1, PIGR, SPEG, RREB1, AEBP2, SARM1, FBP1, TRPV1, DCPH1, IRF2BPL, JAKMIP1, CERK, TP53BP2, CGN, PRR5, PHETA1, PIP5K1C,
DDA1, PLPP7, PDP2, DCLRE1C, NAB1, ABI2, CGNL1, ZNF609, ESR2, KMT2D, PITPNM1, PBRM1, KSR1, IRF2BP2, CLK2, HNRNPCL1, TFAP2A, CCDC120, CHD4, BCR, ZC3HAV1, GOLGA8H, ARHGEF12, APBB2, ATXN1,
CLK4, SORBS2, PPP2R5D, MTCL2, EHBP1, SH3RF1, DOCK5, SRSF2, HIVEP2, ARAP3, ARHGAP27, TRIM17, ARHGAP26, MRPL17, CHKB, STRADA, BICC1, ASAP3, GRIN2B, CMYA5, GUCA1B, DENND2C, IFT54, SCEL, SH3RF3,
MYOM3, PRDM2, MICAL3, MATR3, GPATCH8, PRKAG2, NFATC2, RIMS2, ITPKB, SNRK, DEPDC5, XAF1, RARG, ZNF212, KRCC1, AURKB, SYNE2, TP53I11, PHF20, ZBTB11, ISYNA1, TRAK1, SUGP2, FAM171B, PPP1R1A,
PRICKLE3, NOP56, CDR2L, ING5, CHD1, MAP3K11, TMEM131, SPECC1L, PRKD1, SUN2, NAV2, AURKC, PIKFYVE, CERT1, LYL1, EPS15L1, MAST2, LRP2, SALL3, ERBB2, HPS5, EVI5, FGD1, SLC20A2, PI4KA,
ATG4D, PPP1R3G, ZFP91, WDR26, RRP1B, VASP, SON, STK11IP, FBF1, MYO3A, ZFC3H1, NIN, CDCA7, MICALL1, RAP1B, PLEKHG3, ARHGAP15, LIPE, MIDEAS, FRYL, DOT1L, RNF111, TOMM34, ATRX, CCNY,
KCNN2, ALKBH5, AJM1, SNX3, TAB2, TJP3, FRMD4B, PPP2R5A, SSH3, APC, CDC42EP1, SMARCAD1, CWC22, SHROOM3, TUT7, PLS3, PHF2, HOXB6, EIF4G1, ATP1B4, GPBP1L1, SUPT16H, GOLGA8T, GABRB1, NOS3,
SCAF1, TTN, SLC18B1, GANAB, BLTP2, LRCH3, ARHGAP22, CDC25B, GLI1, SRSF1, OPRM1, WNK4, DLC1, ARID5B, TNFRSF11A, RECQL4, AKAP12, SCN8A, PRKAR1B, ETV1, SF1, IL1A, SIPA1L1, PHC3, ARHGAP19,
TRMT5, CDCA2, SAXO6, SPIRE2, MED1, ADRB1, HECW2, PTPDC1, ECT2, NCOR1, CLK3, MAP7D1, LRFN1, ZBTB44, CDKN1A, TAF15, RBM5, PYGO2, MAST3, HUWE1, DYNC1H1, SBSPON, TPH1, GALNT5, ZNF687,
R3HDM1, SIK2, BRD1, ABL1, RASSF1, WDFY3, PPP1R8, EXPH5, TOR4A, DVL2, PTPN14, NGFR, GTF3C1, MAP4K1, FKBP15, CGB3, DYNC1LI1, GEMIN2, NADK, PDE3A, NUMB, TWIST1, ZNF462, RIMS3, GLI3,
WDR44, EZH2, PARP8, THEMIS2, NOL8, CHD8, GRK7, TAL1, NELFA, PPP1R3D, AFAP1L2, PPM1H, JAKMIP3, CDKN1B, MYBBP1A, RIN2, ROCK2, SPG11, UCK2, PABIR2, ATAD2, KDM3B, DMAP1, CTNND1, NHS,
HEATR3, CAAP1, PRR14L, PDCD4, NAV3, UHRF1, USP13, ILDR1, PRICKLE2, PNN, LMO7, CASP9, TRA2B, CEP128, REPS1, SELENON, PRPF38B, RPL15, ENAH, CDK18, HECTD1, PDE3B, POU5F1, ATF7-NPFF, IQGAP2,
WDR81, EEF1G, ALPK3, PPP1R1C, PLK1, NCOA6, NFATC4, EDC3, ESR1, HNRNPC, WDR62, ZC3H13, SP100, TRAPPC10, RBM15B, MYBPC3, CEP170B, MYH15, STK10, REM2, CDC27, FHOD3, KANK1, LYAR, AHNAK,
KSR2, ARHGEF2, USP6NL, MIIP, PRAM1, UBE2O, MAGI1, MPHOSPH8, GPATCH2, GABRB3, ANKRD34B, GTSE1, SRRM2, BAHD1, ABR, CHRND, ASXL2, SAP30, NCAPH, CCNT1, SNTA1, PABIR1, GRIN1, MYO9B, KLC1,
MLPH, MRM2, UBR1, PLEKHA1, SRSF12, ORC1, PRKD3, CDC26, POLR1F, SUPT6H, CDC25A, CYS1, SAP30L, JPH3, TATDN2, GAS2L1, GON4L, SPECC1, MARK4, DENND4A, MLLT3, CFTR, PPIP5K2, PHACTR4, PHLDB1,
CGB8, NOP2, NET1, INCENP, PANK2, RASGRP2, DGAT1, TRPS1, URI1, IRS1, DRD3, OSBPL11, MARK2, CTBP1, MAP3K2, ZCCHC17, BAG6, CCDC88B, RBM15, TASOR, GPR174, KIAA1671, MEX3C, PPP2R5C, PCIF1,
ADCY6, TRA2A, CTDP1, KCNJ16, AICDA, PLIN1, FAM91A1, KIAA1217, RPL34, APTX, SGO2, MSANTD4, IQGAP3, GRAMD1B, OSTM1, SSH2, ALDH1A3, NCK1, KIF23, MEPCE, CTR9, EHBP1L1, ATL2, ARAP2, TBC1D30,
IER2, PATJ, CHERP, CLK1, KCNK5, PRM2, LRCH2, RPH3A, KIF1C, CCDC88A, ABI1, FOXO1, ATF7, DDX20, RACGAP1, RAB18, KCNA1, EXOC3L4, RAPGEF2, PLXNC1, PPFIBP1, TNNI3, HSD17B11, MYO1E, CENPC,
SETD1A, TCF20, NFE2L2, PKP1, TMEM169, DISP2, NCOR2, SLC20A1, TASOR2, LARP1, SENP2, HMGXB4, PIANP, TBC1D4, MORC3, RIPK1, CAMKK2, HERC4, PPP1R16B, LRRC4C, CREB1, DGKZ, TBC1D14, TCAP, KATNA1,
ABLIM1, SENP7, MKNK1, BLTP1, RCSD1, HIVEP3, KIF4A, HNRNPA0, MTCL1, RAI14, AQP2, MAST4, SETD2, EPB41L4A, TMEM40, MBOAT2, SOX9, PEA15, RNF157, TBC1D1, TNS3, CEP250, ARHGEF17, SUCO, MAD1L1,
P4HA1, ISCU, CABLES1, ADGRL1, USP34, EPS8L2, CHD3, ERCC6L2, ARHGEF7, MVD, ARHGAP6, KDM5C, CAMKK1, FRMPD3, EPB41, CTCF, KCNK9, NGEF, PLEC, SCLT1, RARA, CACNA1C, MAP3K7, NUMBL, JMJD6,
TESPA1, SNX4, RGS12, PI4KB, EP400, CRACDL, TRAF6, DUOX1, PARD3, PHF3, SLC8B1, TMEM200A, TPH2, SEMA6B, EPS8, PLCB3, FLII, KNL1, HIVEP1, BRCA1, SLC45A4, CEP131, RIPOR2, NCAPH2, PPP4R4,
RHBDF2, PPP1R13B, RYR2, GABRB2, GOLGA8J, ARHGAP23, BCL9L, LASP1, MFF, MARK1, RBM34, HNRNPCL2, PHLPP2, GPSM2, HNRNPL, TLK1, RSBN1, TRPM7, MLXIPL, CGB5, ATF1, FMNL1, PPHLN1, SMC5, ZNF106,
KDM2B, TRPM2, TJP1, MRTFA, CIC, MISP3, PREP, RUNDC3A, BBX, DSN1, PPP1R13L, CD163L1, ZNF337, LATS2, MCOLN2, CUX1, SYNJ1, RIMS1, ATR, LATS1, GPR161, KCNK3, PHC2, ATOSB, COL16A1,
ZNF318, PIGB, STARD13, PELI1, GOLGA5, CD22, ATP2B1, YLPM1, IRS2, GAK, UBA1, MSL2, TAOK1, KCNH2, CEP170, C2CD5, BOD1L1, CCAR2, GOLGA8M, DLGAP4, ANKRD34A, RBM12B, LEMD2, SIPA1L3, PLEKHA3,
ANKS1A, PRP4K, CCNYL1, RPL27A, NUDC, DPH7, ABL2, NLRP3, CCNF, ADRB2, MARCHF7, TMEM100, HIPK2, DST, MB21D2, BRCA2, SASH1, MALT1, LARP7, TNS2, RBM14, TRIM33, KCNN3, MAP4K5, INF2,
RSF1, MDM2, SYTL2, ZDHHC5, ASH1L, MAP9, CHD2, CHORDC1, MACF1, NFKB1, ARHGAP21, UBR5, PCDH12, MARK3, MGA, PFKFB2, PTPN7, EXOC2, PCNX1, PIMREG, EI24, RGS18, PPP1R12A, ARHGAP39, DAP3,
LRRFIP1, CTNND2, ATP1A1, REM1, PDE4D, JPT1, JPH2, BRAF

Kinase: CAMK1D (calcium/calmodulin dependent protein kinase ID)
